Gene set: positive regulation of transcription initiation from rna polymerase ii promoter
Species: Homo sapiens
Database: Harmonizome dataset GO Biological Process Annotations
Description: Any process that increases the rate, frequency or extent of a process involved in starting transcription from an RNA polymerase II promoter. (Gene Ontology, GO_0060261)
Link: http://amigo.geneontology.org/amigo/term/GO:0060261
Set type: biological process
Association: gene-biological process associations from curated gene annotations
Measurement: association by literature curation

Genes (10):
AHR, CAND1, HNF1A, HNF1B, IRF8, NKX2-5, PAXIP1, SRF, TAF1, WNT10B
